Organism: Homo sapiens
Source: miEAA, NPInter precursor

microRNAs (2):
hsa-mir-320a, hsa-mir-4720

microRNA set: IGF2BP3
